Nelfe (negative elongation factor complex member E, Rdbp) (part 1 of 3)
Mus musculus, TFLink, small- and large-scale evidence

Targets (10385):
Terf1, Mtus1, Uevld, Eapp, Iba57, Pck2, Tmsb4x, 3300002I08Rik, Tlcd3a, Dek, H2bc21, Pink1, Fbxo8, Fth1, Rps5, Mcrip2, Zfp943, Ccl25, Dock9, Lcn2, Srp19, Csf2ra, Ppp1r15b, Pdia4, Usp1,
Cyth4, Them6, Kctd7, Vcam1, Tnik, Stx12, Itpr3, Minpp1, Sowahc, Ubr7, Gtf3c4, Ttc9c, Rbbp6, Map2k1, Il4, Rab4b, Upp1, Gtf2ird1, Dusp16, St7, Slc25a27, Rcc1l, Tmem129, Slc39a11, Cnbp,
Nckap5l, Ido2, Il23r, Mims1, Lgr6, Ccdc85c, Cd200r1, Bag3, Dync1h1, Cbr4, Klf5, Enpp4, Zswim6, Dse, Rac1, 2810021J22Rik, Ahsa2, Satb2, Dusp19, Tsr1, Zfp598, P2ry2, Wsb1, Rmi2, Tacc1,
Slc20a1, Stk24, Dock10, Ubap2l, Id2, Gm5468, Lrwd1, Dmac2l, Dpm1, Ddx50, Cttnbp2, Tbcd, Tmem121, Lrrk2, Wdr5, Plag1, Gemin8, Capn10, Rhoa, Smg1, Hexd, Arb2a, Smndc1, Gng10, Rpl14,
Klhl7, Cercam, Timm17b, Tmem125, Bbx, Icam4, Styk1, Sppl2b, Pafah1b3, Rnase6, Rad18, Rdh5, Cct2, Neurl3, Tmem50a, Ttc39d, Lsm7, Abca1, Csnk1g3, Phc3, Mars2, Ppcdc, Atp6v0a1, Atg12, Hbegf,
Hnrnpab, Nucks1, Ppat, Gm10800, Wdr62, Hsf4, Aste1, Klhl15, Utp6, Mettl28, Rnf44, Gmppa, Itga1, Zfp938, Rad51b, Midn, Tmem120b, Isyna1, Klhl20, Cox6b2, Uprt, Papolg, Fh1, Odad1, Ferry3,
Msantd2, Strada, Igsf8, Lrrc49, Alkbh2, Smim5, Zfp758, Kxd1, Siah2, H2-D1, Champ1, Enc1, Ccdc6, Ppp4r2, Anks6, Fcgrt, Ripor2, Zfp346, Gcnt1, Luzp1, Rnf25, Smad1, Slc15a3, Immt, Pgm2l1,
Gpr137c, Trmt10a, Usp25, Mpg, Lrrc10b, Nav2, Mrm2, Gnas, C1qc, Ripor1, Tmem42, Csf3r, Eprs1, Rhoc, Kat2b, Prep, Hcar2, Slc26a2, Cycs, Scrn2, Atrnl1, Rbm6, Gga2, Hps4, Galnt4,
Blvra, Atp1b2, Tfe3, Ebag9, Wdr44, Ccnl1, Plekhb2, Pcgf5, Acp6, Coa6, Srgap2, Ccng1, Zdhhc18, Zfp974, Strap, Adamtsl5, Tulp4, Magohb, Ccp110, Tbcb, Cask, Cbfb, Rnf14, Eci1, Lyrm1,
Vps25, Rbm20, Ptprcap, Vps8, Cttnbp2nl, Fndc7, Ccdc137, Arhgap33, Pik3c3, Lsg1, Ndufa11, Hip1, Nr2c1, Smn1, Idh3a, Atp5f1b, 6430548M08Rik, Hgsnat, Tet2, Txlnb, Rtkn2, Pgghg, Ms4a4a, Tec, Cdc37l1,
Srm, Tbc1d10a, Slc12a4, Zfp493, Taok2, Letm1, Zfp810, Rfc4, Pgm3, Get3, Aff1, Mamstr, Rcn2, Ctdnep1, Fastkd2, Zfp62, Arhgef7, Ablim2, Tgfb3, Zfp418, Igbp1, Tifab, Sdcbp, Gapt, Rfng,
Gemin2, Gm10717, Ergic2, Mettl3, Ccl2, Ubl7, Taf6, Myc, Arl2bp, Tfip11, Dnaja4, Dnase2a, Mgll, Ercc6, Rasa2, Cldn34c1, Exosc2, Glce, Cuedc2, Inpp1, Brd8, Mprip, Fgd2, Desi1, Nfya,
Ttc33, Dnajb9, Rflnb, Rest, Gm10699, Pdzd7, Mettl9, Meiob, Psmd13, Sirt7, Urm1, Als2cl, Ubr2, Zkscan14, Tpmt, Thumpd3, Tesk1, Meaf6, Idi1, Rnf38, Cyb561d2, Nphp4, Slc25a36, Rprd2, Mrpl13,
Neil3, Srebf1, Bacc1, Eef2k, Oaz1, Tef, Tatdn3, Prrc1, Slc35b2, Stam, Fmnl1, Celf1, Tfdp2, Ctnna3, Cdkn2d, Prnp, Cacfd1, Poldip2, Mterf2, Dynlt2b, Trip12, Ufsp2, Zbtb42, Tmem258, Lpcat2,
Otud7b, Dnajc28, Trpv2, Xpo6, Mrpl40, Asnsd1, H4c1, Tor1aip1, Ptk7, Lims1, Eya3, Vps39, Arel1, Stk32c, Xxylt1, Nr1d2, Ttc38, Tpcn1, Gm10778, Aldh2, Prss36, Chkb, Spns1, Lyplal1, Xylt1,
Clpx, Casp4, Psma7, Vps51, Il23a, Trappc1, Pan3, Actr3, Hfe, Kif13a, Mthfd1, Ccar2, Diaph2, Nfyb, Cmc1, Ankrd13a, Map2k4, Ankmy2, Rufy1, Itpr1, Gpalpp1, Osbpl3, Gtf2a1, Gm26965, Epas1,
Zfp787, Zfand4, Wfs1, Tex22, Smagp, Cpsf6, Zfp113, Ddx3x, Abhd3, Sdf4, Tspan4, Trp53rkb, Ogfrl1, Mlst8, Tspan14, Spsb3, Cd300lb, Myl4, Scarf1, Ywhae, Srprb, Zfp207, Cnpy4, Senp7, Adss2,
Snrk, Ikzf5, Exosc9, Gm20696, Hpdl, Gnl2, Ache, Psmb7, Ntn3, Pnpla8, Aldh18a1, Myo1g, Hspa1a, Prdx4, Srsf3, Nelfb, Birc3, Bbs7, Ppa1, H1f2, Mblac1, Rab11b, 2310057M21Rik, Prmt7, Snhg16,
Kdsr, Usp32, Itprid2, Mrpl15, Polr2i, Fam174c, Hsd17b10, Coq8a, Uba6, Atp5me, Arhgap39, Actr8, Mrps18a, Pex11b, Wrnip1, Gm4861, Dhx36, Tom1l2, Hsd17b7, Tbc1d5, Zscan21, Serpinb6a, Rps6ka4, Slc4a2, Zfp777,
Ccni, Ctso, Cdc42se1, Col11a2, Ptpra, Kdm4b, Ppp1cb, Ddb2, Nfix, Tcp1, Cyth3, Pcbp1, Zfp1, Rer1, Terf2ip, Marchf2, Mapre2, Polr3gl, Zfp961, E030018B13Rik, Lyar, Hspbap1, Wnt10b, Rab7b, Uqcrfs1,
Psme3, Med4, Qki, Mllt10, Tyw1, Yif1a, Ttll9, Psmb2, Dnajc18, Plcd3, Palb2, Fbxw17, Bbs9, Prkab2, Cdr2, Zfp169, Sh3rf1, Arhgef39, Myl12b, Apoo, Cgrrf1, Dcaf11, Mapk7, Slc20a2, Adgrl1,
Phlda1, Dhx33, Rsrc1, Timm50, Arsk, Hnmt, Ptprc, Usp27x, Enpp1, Arvcf, Ssx2ip, Cd151, Gatd1, Trp53inp1, Ssh2, Rbbp7, Zeb2, Mdp1, Marchf1, Mcu, Kptn, Crmp1, Dop1a, Rab2b, Atp6v0d1,
Baz1b, Tomm40l, Zfyve19, Banf1, Mbp, Lsm11, Anln, Cebpg, Gins3, Abcd3, Pcsk4, Cox5b-ps, Zfc3h1, Hmgn3, Babam2, Tars1, Sidt2, Ddx47, Srxn1, Mettl21a, Egln3, Hnrnpu, Mgme1, Acat1, Med20,
Cyth2, Ostc, Cirbp, Itpk1, Rtkn, Sall3, Tmem256, Abracl, Znfx1, Pcnx4, Mrpl48, Nf1, Helq, Myzap, Med28, Foxh1, Clec2g, Wdr19, Cdt1, Zpbp, Pcnp, Orc3, Cnot6l, Phkg2, Selenoo,
Mbd4, Tubd1, Aunip, Lcmt1, Fam89b, Rpn1, Pld6, Map3k12, Mrpl2, Gstt2, Lmna, Ndufb3, Etv5, Dnajc10, Bmf, Hpf1, Itsn1, Pim3, Psmd5, Rpl3, Wdsub1, Prdm11, Rpl18a, Afg3l2, Mid1ip1,
Clpp, Nek1, Hyal1, Ttc1, Tmem208, Zfp251, Cebpzos, Samd8, Chek2, Naa25, Amfr, Bri3bp, Ric8a, Rgs9bp, Acbd5, Ccdc181, Lmnb2, Cox7b, Vps11, Zmat1, Atp6v0e, Pex10, Bag5, Rabl6, Tzmp1,
Ppib, Rida, Naa20, Gprasp3, Lrrc74b, Psmb3, Arl6, Fermt3, Proser3, Fancd2, Gatb, Slc43a3, Mamdc4, Fscn1, Dvl1, Tmem158, Cip2a, Tstd3, Lss, Ccdc77, Erlin2, Rdh13, Ergic1, Vmn1r4, Mef2b,
Ikbkb, Gng5, Cct6b, Fancg, Dpy19l3, Gm28047, Creb5, Snx8, Ddx56, Ppan, Cd200r1l, Zfp560, Lmbr1, Gpr85, Dedd2, Cnnm3, Adtrp, Tada3, Arc, Atad2b, Atp6v1b2, Rexo2, Kif2c, Ybx1, Mrm3,
Cpsf2, Zcrb1, Triap1, Wapl, Rnf139, Zcchc7, Nfkbia, Socs1, Atg14, Rpl34, Abi1, Hccs, Gm28042, Zcchc14, Ppp3cb, BC035044, Hipk1, Exosc4, Drg1, Cmc4, Kifc1, Spn, Or51r1, Rgs12, P2rx7,
Add3, Hirip3, Dnmt3b, Rpl10, H1f4, Abcf3, Alg12, Heca, Map3k9, Scrib, Eif3h, Glmp, Phf23, Mrps35, Tomm5, Dyrk2, Pip5k1a, Fitm2, Eif2b3, Ola1, Cxxc1, Ero1a, Lsm1, Smad7, Ccdc28a,
Lmo4, Bzw1, Dcun1d1, Skic3, Hsf2bp, Agrn, Baz2b, Micall2, Ap3s2, Morc2a, Pign, Wnt16, Phax, Cep70, Ext1, Aimp2, Piezo1, Baz2a, Gba1, Chsy1, Rbm48, Mettl6, Acyp1, Cdk12, Zfp148,
Tpt1, Gca, Mfn1, Abcb7, Sugp1, Morn1, Mapkapk3, Birc2, Wdr25, Nmi, Zfp385a, Ppp2cb, Mbd3, Mrpl37, Emc4, Dazap1, Ywhaq, Ddx60, Atp7b, Socs4, Tmem198b, Ppia, Smad2, Ciart, Bptf,
Scap, Dbi, Morc3, Gphn, Rpl22, Tob1, Foxk1, Tamm41, Rrp12, Zfp9, Mtfmt, Zfp287, Ganab, Rcor3, Ublcp1, Lsp1, Cacna1a, Tm9sf3, Zfp30, Rps8, Rere, 1110004F10Rik, Cd72, C2cd5, Fdxr,
Ugt1a6a, Trnt1, Ctbp2, Lyzl6, Phip, Ccnb1, Ptges3, Zfx, Rps23, Whr1, Cd59a, Dip2b, Hspe1, Ppwd1, Rsl1, Agtr1a, Lrrc75a, Mtr, Hdac4, Lsm2, Olfml2b, Rab11fip1, Hdlbp, Atg4b, Cep128,
Cnot10, Mrpl44, Carinh, Lage3, Snrpf, Cops3, Mtf2, Ralgapb, H2ac23, Mrpl3, Acat2, Obi1, Erich2, Aifm1, Mier1, Rbis, Ctdspl, Tshz1, Grk4, Tmem126b, Homez, Nsmce4a, Akr1a1, Amdhd2, Slc17a5,
Simc1, Myadm, Nol12, Set, Mrc1, Smim17, Cep290, Eif2b1, Pttg1ip, Eif5b, Tsr3, Nr3c2, Nrdc, Naf1, Capn1, Siah1a, Qtrt1, Rgs14, Mapkbp1, Asxl1, Ubr4, Mgmt, Chic2, Bag1, Ndufaf3,
Pex7, Gde1, Atp6v1a, Paxx, Chpf, Pllp, Slx4, Rsad1, Letmd1, Rbak, Mkrn3, 3110001I22Rik, Iqcc, Nt5m, Itgb3bp, Atosa, Syf2, B4galt4, Tmed3, Gm42878, Mgat5, Actn1, Pop4, Mtco1, Rsl1d1,
G2e3, Ttc12, Opa1, Unc13b, Cmas, Aspm, Fbxl17, Paxip1, Rbm26, Ndufv3, Rfc2, Prpf6, Myo1d, Rpl29, Dscc1, Ric8b, Rpa1, Ggps1, Hbb-bs, Hmgcl, Pcnx3, Cap1, H2-K1, Taf6l, Stard3,
Vrk2, Pdxk, Rex1bd, Rnf26, Cdkn2c, Mrpl35, Flrt3, Rnf145, Xpot, Tcp11l1, Ripk3, Slc6a8, Araf, Cstb, Vti1a, Ruvbl1, Trub2, Arrb2, Mrfap1, Ap3m1, Scoc, Ptgs2, Pcif1, Nenf, Mast3,
Pgap2, Kantr, Agpat1, Znrf1, Pag1, Nop56, Fam107b, Il17ra, Trpm8, Tmem19, Mfap3l, Zdhhc23, Itgal, Cdca3, Ssh1, Tram2, Npepps, Bhlhb9, Pgs1, Gtf2f1, Suclg2, Rwdd4a, Htra2, Atp5mj, Gid4,
Miga1, Anxa2, Vav1, Rapgef6, Tlr3, Sumo2, Cyth1, Cklf, Nck1, Rell1, Kat7, Ryk, Hps3, Cplane1, Mmadhc, Trim45, Ccnq, Crim1, Cpsf7, B4galt5, Rars1, Snx12, Zhx2, Zfp597, Kcnk6,
Acaca, Gdf9, Phf21a, Rnf7, Ifi205, Dgcr8, Chchd3, Spred3, H2ac21, Oas1g, Dpysl2, Dnajc8, Ermap, Rad23a, Cnot9, Atr, Pola2, Vegfa, Trip13, Mknk1, Cyfip2, Slco4a1, Rela, Mrpl27, Nsmf,
Sft2d2, Gm29609, Fbxo38, Clp1, Spice1, Ipo8, Tfdp1, Rngtt, Trappc8, Nr1h2, Anxa5, Wipf1, Pank2, Zng1, Pdxp, Vps52, Ptdss1, Rad51d, Smarcc2, Tnfrsf21, Hmg20b, Csgalnact2, Lysmd1, Frg2f1, Dynll2,
Eif2b5, Abcc10, Serpine1, Pxmp2, Dnmt1, Rab3a, Psmd12, Adam9, Gcn1, Krcc1, Slc8b1, Atg9a, Azi2, Bicd2, Dock6, Tmem186, Lonrf1, Timm9, 1700010I14Rik, Magoh, Fmnl3, Ubash3a, Hmox1, Pacsin2, Clcn3,
Tmem240, Mrps6, Pelo, Tbc1d16, Pdha1, Actb, Phc2, Ppp1r3e, Tmem231, Gm2a, Lcmt2, Itpkc, 2610318N02Rik, Riox2, Dsn1, Fancf, Eif2s3x, Zbtb48, Madd, Slc36a1, Zbtb34, Zbtb11, Supt16, Kdm6a, Rnpc3,
Mrps14, Atad1, Zxdc, Rftn1, Ercc6l, Afg1l, Rufy2, Leo1, Tmco6, Snx21, Mrpl52, Naxe, Ireb2, Nol7, Herc3, Trim28, Spred2, Ropn1l, Slc7a6os, Crbn, Kcnj10, Btbd7, Cyb561a3, Hpse, Lrrc61,
Stard6, Bicdl1, Galnt7, Pcmt1, Ripk2, Cfap54, Tbc1d32, Psma6, Nrg4, Arf3, Atxn10, Rasa1, Mturn, Nemf, Snapc2, Hikeshi, Ccl22, Ssh3, Unc13d, Atp5f1e, Trim59, Apba1, Mettl25, Ext2, Hint1,
Ncoa6, Sir2l1, Mllt1, Mocs3, Yrdc, Ssb, Haus8, Cetn2, Cops4, Spag5, Fbxw4, Susd6, Polr2k, Tal1, Recql, Socs2, Sacm1l, Basp1, Nipsnap1, Abitram, Snx17, Zc3h3, Pramel12, Sema3b, Thumpd1,
Asap1, Rnf126, Bbs1, Acly, Smc2, Cfap36, Utp20, Pip4p1, Pacc1, Ube2c, Rabif, Ciao2b, Cramp1, C5ar2, Mcfd2, Rtl5, Lrrc8a, Ifnb1, Rab8a, Zmym6, Nbdy, Rplp1, Orai3, Tarbp1, Dennd11,
Tlr9, Psmg4, Ppme1, Myef2, Tssc4, Rnf2, R3hdm4, Zc3h15, Rwdd2b, Klhl11, Tomm40, Fignl1, Sec23b, Ip6k2, Mical1, Gclc, Pih1d1, Arl5c, Gabarap, Gnb2, Trp53inp2, Spns3, Odf2l, Tlnrd1, Rps12,
Nub1, Pdk2, Tecr, Rbm42, Tnfsf14, Slc75a1, Ndufa12, Lrrc8c, Hivep2, Abhd14a, Derl2, Dab2, Parp14, Wdr73, Uqcc5, Aktip, Bcl11a, Dhdh, Trim39, Yeats2, Cep131, Oasl1, Rps27a, Rev1, Morf4l2,
Ppargc1b, Polr3e, Ca11, Ptbp2, Tdp1, Map3k3, Ank2, Hmox2, Kyat3, Folr1, Capn7, Hsdl2, Dtx2, Crtap, Llgl1, Tmem135, Tmem144, Kmt5b, Ppp1r8, Cystm1, Gm49342, Ift57, Med22, Hmmr, Gorasp1,
Zdhhc5, Gpc4, Il1a, Ndufaf8, Arhgef1, Papss1, Polr1a, Rgl1, Eme1, Odad4, Sertad2, Usp3, Zfp808, Rnpepl1, Mapkapk2, Tmem214, Ppfia3, Hp, Plbd2, Cdk5rap2, Nfam1, Synj2bp, Dcun1d4, Tm6sf1, Slc41a1,
Tbl3, Usp24, Cd9, Parn, Zfp456, Ackr3, Prss41, Prkra, Xrn1, Ints6l, Atpaf1, Ube2m, Swap70, Fubp3, Taf1b, Rab8b, H2aj, Aptx, Gbp7, Hspa1b, Fam32a, Ilf2, Helb, Zfhx2, Cog3,
Dcaf8, Plcl2, Sh3rf3, Nudt3, E2f4, Usp4, Nosip, Ccnt1, Lars1, Porcn, Lbh, Plcb2, Tmem94, Tigd2, Pip5k1c, Pigu, Pank3, Mybbp1a, Slc25a39, Gfm2, Son, Slc25a13, Trim24, Tbck, C3ar1,
Eef1akmt2, Abcc3, Rhno1, Vpreb1a, Med14, Gnaq, Acsl4, Ptgr1, Pdlim7, Gemin6, Szt2, Gpatch11, Tmem87b, Pcmtd1, Ifngr2, Golm2, Cplane2, Rnaseh2b, Fam3c, Meak7, Or5v1, Zfp212, Dbp, Ikbkg, Serf2,
Zdhhc3, Mtch2, Mpp2, Gimap5, Srgap3, Eeig1, Paics, Klhl22, Pemt, Il3ra, Camk1d, Plek2, Drap1, Gmeb2, Gm20503, Runx3, Golim4, Lpcat3, Secisbp2l, Btg2, Rab3gap1, Tcf3, Pxn, Litaf, Bpnt1,
2810408A11Rik, Sil1, Ugcg, Tatdn1, Nadk, Rtn4, Map3k5, Eif4e3, Map4k5, Dhrs3, Sarm1, Trim26, Setd2, Lmf2, Slc71a2, Zmynd12, Trit1, Prelid3a, Abca2, Pptc7, Calr, Swsap1, Gnpnat1, Tmem107, Vps26a,
Hmbs, Dnajb4, Pdcd7, Snrnp70, Rab5b, Bst2, Slc25a29, M6pr, Sh3bgrl2, Iffo1, Tut7, Ciao3, Cd81, Klhdc8b, Zfp12, Egln1, Mtnd4, 6430550D23Rik, Sepsecs, Ndufs1, Lmf1, Dennd2d, Gfod2, Noc4l, Dync2i1,
Cep170, Lingo1, Nr1d1, Tbc1d2, Ptp4a1, Lpl, Cdc20, Sdf2, Tnfsf9, Tsc22d3, Cfl1, Cebpa, P2ry1, Riok1, Gbp4, Parp12, Med16, Apbb2, Trim67, Kin, Ddx21, Pnpla7, Col15a1, Pde3b, Macf1,
Nmnat3, Rapgef1, Aggf1, Ptms, Pes1, Tep1, Ptpn23, Hsd17b4, Eme2, Vars2, Tmub1, Mtss1, Hsd17b14, Slfn9, Ubfd1, Haus3, Slc2a5, Tuba1a, Mlh3, Nqo1, Meis1, Usp36, Nampt, Hspg2, Nop53,
Gtf2e1, Chn1, Sema4b, Slc6a19, Ddx3y, Map3k1, Rmp64, Ttll5, Rab9, Nxpe4, Nfil3, Ece2, Fzd5, Coa4, Rassf7, Rnpep, Coro2a, Cdca4, Mcm3, Adi1, Ift20, Plscr2, Csnk1d, Gyg1, Mzf1,
Irak2, Kif3a, Nubp1, Zcchc10, Slc49a4, Cul1, Aqp11, Prpf8, Exoc4, Eif1b, Myo18a, Cd74, Pi4k2b, Myl12a, Smim35, Tgs1, Nxpe3, St6galnac6, Tpd52l2, Ube2e1, Nmral1, Zfp574, H1f3, Mark2, Cenpb,
Spryd3, Rab18, Eif3e, Spaca6, Ttc17, Wdr4, Sphk1, Kti12, Ern1, Eed, Tmem132a, Esco2, Aif1, Ttk, Katnb1, Kctd2, Slx1b, Rac2, Pet100, Intu, Pitpna, D630036H23Rik, Cxcl1, Tmem116, Mafk,
Clspn, Pqbp1, Bcas2, Smpd2, Zfp518b, Znrf3, Ier2, Bmal2, Sbf1, Ccdc174, Osbp, Upf3b, Tarbp2, Mki67, Ndufs2, Rhof, Nars1, Mark4, Kat5, Cd84, Adap2, Zfp458, Dhx15, Tnpo3, Huwe1,
Sac3d1, Rdh11, Amer1, Fbrsl1, Pard3, Fryl, Skp2, Spg7, Dnajb13, Edem1, Pfdn4, Tpi1, Ubap2, Tmem65, Gmfg, Icosl, Gm10941, Lyz2, Tesk2, Paqr4, Rab12, Uhrf2, Nup42, Yipf1, Zmynd8,
Fads6, Rbm7, Net1, Arid3a, Mrto4, Ipp, Hoxc4, Lgals1, Impact, Plekha6, Pak2, Adcy7, Rpl39, Vat1, Manf, Id3, Armc2, Zfp788, B3galt6, Sdhc, Sinhcaf, Fundc1, Zdhhc12, Ppfia4, Slc9b2,
Arhgap19, Numbl, Nupr2, Slc38a6, Gtpbp1, Cdkn1a, Tns1, Cbx4, Rtn4ip1, Atraid, Stk38, H2bc4, Tlcd2, Nt5c, Zfp661, Ftsj1, Adamts6, Yes1, Zfp664, Mapk14, Vcp, Copb1, Carf, Kctd3, Setd5,
Tmco4, Med30, Ddx24, Marchf7, St13, Rab7, Exoc7, Xab2, Hsd17b11, Irf2bp1, Zmynd10, Blzf1, Fkbp8, Scamp5, Hsbp1, Stag2, Mis18a, Ubc, Ypel1, Mst1r, Mxd1, Iars2, Cenpo, Supt20, Dusp1,
Stard3nl, Cdca7, Bcs1l, Snrpb, Nsd2, Atl2, Pf4, Abhd5, Rgs3, Rbm43, Ttc32, Cpox, Kctd9, Wnt5b, Ca7, Armh3, Pard6b, Slc25a3, Man2b2, S100pbp, Mief2, Tpst1, Nedd4, Cybc1, Azin1,
Gm27021, Tmem50b, Lrrcc1, Hdhd3, Olfm4, Emd, Creg1, Ppp1r12b, Atp5pf, Gsto1, Slc4a1ap, Stambpl1, Prkci, Micos10, Cbr3, Clip1, Bnip1, Gga1, Nudt18, Riok3, Gopc, Nol9, Psat1, Rec114, Arl8a,
Zdhhc21, Cipc, Avl9, Efcab12, Denr, Ifit3b, Epg5, Bola1, Tubgcp6, Kbtbd8, Rmc1, Gpatch4, Dhx16, Uap1, Ift54, Cars2, Pan2, Rraga, Rusc1, Endog, Abhd17b, Pla1a, Med21, Ahnak2, Slc31a2,
Zfp593, Mroh8, Cdc7, Ccl24, Mlf1, Oga, Arf1, Ppil6, N4bp2, Klf13, Efcab14, Adk, Zfp472, Cp, Ccdc93, Tmbim6, Enkur, Tnfaip2, Apaf1, Atp5f1a, Ap1m1, Ipo13, Ptgs1, Ing1, Taf10,
Idh3b, Rfesd, Camk2g, Rhag, Coro1b, Hal, Lman2l, Def8, Smarca5, Fcho2, Casd1, Dnaaf19, Wdr83, Atp5mc2, Gen1, Traf4, Iscu, H2ac6, Smim30, Snx2, Clstn3, Zfp341, Rnf167, Phf3, Actn4,
Tcf7l2, Fzd9, Gm42957, Cltb, Fbxw8, Pgpep1, Hacd4, Rpp21, Ptpn1, Ifrd2, Cox4i1, Snapc4, Wdfy2, H2ac15, Lrrc41, Ap4s1, Pde4dip, Smc1a, Upf1, Fam199x, Phf5a, Bbs4, Sass6, Nkrf, Alg8,
Zrsr2, Crk, Fhod1, Alcam, Pros1, Babam1, Ivd, Crebrf, Ccdc18, Ncaph2, Aasdh, Lrp11, Ccpg1, Rnf115, Slc35h1, Zfp202, Lactb2, Septin2, Tbl1xr1, Ca1, Jade3, Psma1, A930033H14Rik, G3bp2, Rpl38,
Cenpe, S1pr2, Wiz, E2f3, Ddrgk1, Mid1, Kctd1, Pus7l, Tmpo, Kit, Tpra1, Pygl, Nudt8, Ermp1, Lrba, Pid1, Zfp94, Ldlr, Nf2, Tpp1, Trib1, Sox13, Atf6, Arhgap23, Hs3st3b1,
Zfp658, Rgs10, Taf4b, Zbtb40, Pafah1b1, Tmem151a, Lhpp, Ndufa13, Xlr3a, Ranbp3, Zfp111, Notum, Arhgap29, Slc30a5, Otud4, Dnah10, Arl8b, Ambra1, Zfp512b, Pacrgl, Fbxw7, Thoc6, Plekhm2, Hmcn2, Sik2,
Ube2j1, Mfng, Dnajc13, Ltn1, Pfn4, Stmn1, Phykpl, Zfp282, Ndnf, Txndc17, Arsb, Lsm10, Lfng, Unc5b, Appbp2, Ube4b, Zfp142, Umps, Nit1, Abcg1, Kbtbd4, Abca7, Mavs, Leprot, Fkbpl,
Lrrc46, Enox2, Dennd4a, Ints4, Cxcl16, Alyref2, Mrps27, Glrx2, Puf60, Ttc16, Cdadc1, Hnrnpm, Zfp316, Ankrd16, Rrm2b, Ctc1, Lamtor3, Akap8, Rad21, Cep55, Mertk, Eif2s1, Celf2, Zfp599, Prdx6,
Dpp9, Eif3k, Pgap6, Micu2, Jtb, Zfp382, Mlycd, Prkacb, Fam217b, Rai14, Aak1, Abraxas1, Cd2bp2, Ndufa10, Rxrb, E2f5, Agtpbp1, Phka1, Fbxo48, Gpr107, Fastkd3, Nfatc2ip, S100a6, Gsdme, Ankra2,
Ap5m1, Erbin, Sh3bp2, Fam120a, Yae1d1, Sord, Rfxap, Zfp672, Gtpbp8, Anp32a, Rbks, Rgs1, Prrg2, Ppp1r16b, Cnot8, Wipf2, Ndufa3, Retreg1, Smc5, Frmd4a, Phf21b, Fdxacb1, Armc10, Fancl, B3gnt3,
Hsh2d, Rpusd1, Flna, Man2a1, Kat14, Fpr1, Lipt1, Serbp1, Znhit6, Dpy19l1, Nars2, Tmem222, Xkr5, Tbc1d8, Zscan25, Actr2, Vps50, Sigmar1, Slc17a9, Gla, Ramacl, Ess2, Ybx3, Laptm5, Slf2,
Igsf6, Desi2, Tyrobp, Zfyve28, Eif1, Glg1, Eda, Hus1, Lgr4, Rock2, Sirt3, Tln1, E2f2, Pex11g, Rpl35, Psmc2, Top2a, Larp1b, Slc9d1, Ikbke, Rpl41, Ipo4, Hspa13, Mpv17l, Nsmce3,
U2af2, Pi4ka, Pim2, Noxa1, Ppfibp1, Dolpp1, Stard5, Hpcal1, Prpsap1, Lamp1, Nudt21, Fam151b, Srrm3, Pea15a, Prps1l3, Hltf, Rsph9, Dmac1, Exosc3, Pfkfb4, Gimap1, Pknox1, Fancm, Zfp729b, Zfp217,
Abcb6, Stambp, Entpd5, Slc16a13, Blmh, Tex10, Ggh, Clec4a1, C2cd3, Pias4, Ces2g, Flnb, Zkscan3, Ndufb10, Acot8, Abraxas2, Zfp954, U2surp, Ptma, Ngdn, Septin11, Smim7, Gm8113, Syncrip, S100a1,
G6pc3, Arl6ip4, Selenow, Frmd4b, Mgat1, Ifih1, Syn3, Zfand2b, Lpar5, Tnip2, Ankrd33b, Arhgef2, Wdr77, Grcc10, Tmem60, Mtnd3, Uvrag, Zswim3, Chmp1b2, Fam117b, Frs3, Dgat1, Prorsd1, Plekhf2, Mib1,
Duxf4, Ddi2, Relch, Med13l, Nbeal1, Gp5, Phpt1, Rpl32, Trim37, Sec22a, Tm9sf1, Fam76b, Fnta, Smim20, Fbxo24, Herc2, Rnase4, Sesn3, Fgr, Arl4c, Eepd1, Dusp6, Zfp712, Smtnl2, Creb3,
Cspp1, Gga3, Tmem260, Pde12, Blvrb, Samd9l, Nod2, Ywhab, Sqstm1, Vim, Itgav, Vrk3, Hoxa4, Rnf103, Sars2, Sh3tc1, Dcun1d5, Ube2l6, Vps13a, Cenpm, Rps19bp1, Wdr90, Zfp1008, Fkbp2, Nans,
Tmem106b, Gtpbp2, Rasl11b, Timm21, Fam53b, Parp11, Cog2, Helz, Atp6v1h, Osgin2, Slc51a, Polr2d, Atxn1, Naa12, Dnaaf5, Ntmt1, Styx, Larp7, Hnrnpl, Spop, Rbm5, Elmo1, Cdk5, Fads2, Lrrc28,
Scaf4, Parm1, Sbno1, Tcp11x2, Inava, Pask, Ssmem1, Fam161b, Arfgap2, Urod, Man1a2, Smyd5, Ppid, Rdh14, Paip2b, Dph2, Morf4l1, Nme6, Nudt7, Atf7, Uggt2, Tasor2, Trappc4, Cdk1, Pabpc4,
Ttll12, Sar1a, Vezf1, Mbnl1, Sumo3, Srpk3, Gpx4, Rpia, 2610008E11Rik, Bmp2k, Tmem25, Fam20b, H2-T23, Etfa, Grn, Madcam1, Zbtb5, Nup85, Ppp2r1b, Trim30d, Ppef2, Stx2, Nup88, Tecpr1, Cpsf3,
Rcc1, Yipf4, Polr3a, Optn, Exosc7, Ilrun, Daglb, Mgat4a, Ptrh1, Ubxn6, Slc7a1, Anxa4, Rnf187, Hps5, Phtf2, Eef1akmt1, Zhx1, Elac2, Dnajc21, Scpep1, Aaas, Slc25a15, Iws1, Gnpat, Pawr,
Il9r, Kcnk5, Ykt6, Rnf149, Lcp2, Mcoln1, Ccr3, Ranbp1, Mrpl58, Gramd1c, Slc10a6, Tor1a, Irf4, Ppp1cc, Ogdh, Birc6, Ppp4r3b, Tbc1d1, Rpp14, Csrp1, Cul5, Copg1, Ythdf2, Cd200, Zfp157,
Cyp4f16, E130116L18Rik, Cwf19l2, Ttpal, Ythdf3, Borcs6, Fgfrl1, Lactb, Gmip, Spats2, Jade2, Catsper2, Hvcn1, Camkk2, Atf4, Ogfr, Rala, Sf3b1, H1f10, Zscan2, Lsm8, Haghl, Gpatch8, AB124611, Dexi,
Ubap1, Rab1b, Xlr3b, Nkap, Txn2, Rhoh, Kansl2, Was, Ndufb7, Wdr48, Nubp2, Slc30a9, Ap2s1, Zup1, Xrcc6, Rpa3, Slc6a6, Parvb, Prpf3, Strn3, Tbca, H2-Ob, Tlr5, Dync2li1, Mfsd2b,
Nlrx1, Rb1, Pxk, Rab28, Zfp871, Klf8, Trp53bp1, Dennd3, Aprt, Slc2a3, Rnf31, Hmgb3, Fam131b, Homer3, Atf6b, Rnf138, Pdgfrb, Ctnnal1, Ralgapa1, Chid1, Mat2b, Aldh4a1, Ddit3, Ms4a1, Hspa4l,
Zfp958, Cebpb, Ttll13, Phospho2, Crcp, Nmrk1, Nufip1, Cmtr2, Mmab, Rbm14, Cage1, Zfp707, Plek, Il6, Mdm4, Csrp2, Tmcc1, Capn15, Mphosph10, Nfx1, Dhfr, Psmd2, Slc2a8, Zfp11, Osbpl9,
Nubpl, Tsen15, Hdgfl2, Mastl, Isg20l2, Coxfa4l3, Ahcy, Ten1, Skap2, Noc2l, Samtor, Ptbp3, Aplf, Lyzl4, Idh1, Hadhb, Spata31e2, Tlcd1, Ccdc50, Ears2, Txnrd1, Insl6, Sdc1, Vps37c, Gxylt1,
Tprg1l, Dusp23, Trappc2, Tbrg1, Chd2, Hsph1, Zfp60, Faf2, Ndufa8, Cul9, Stat3, Bmpr2, Snap29, Crnkl1, Ino80d, Trem3, Dock3, Septin10, Atg4d, Tfb2m, Echs1, Fau, Ptpn7, Cfap410, Polrmt,
Qtman, Vkorc1l1, Ctsf, Dgat2, Mpc1, Mad1l1, Wdr11, Trmt1l, Ssna1, Rnf213, Klhl9, Pggt1b, Sptlc1, Cnot11, Rab21, Trpc4ap, Leng1, Itsn2, Ccdc25, Wdr6, Odr4, Tmed7, Dnajc15, Ppp1r11, Dido1,
Terf2, Hsp90ab1, Zfp655, Zbtb41, Pts, Rap1gds1, Hs2st1, Atp6v1e1, Cct5, Dnajc1, Tedc2, Pabir2, Blnk, Trbv12-1, Gatc, Srsf2, Gmfb, Tsacc, Primpol, Crot, Phb1, Cnr2, Dhcr7, Tagap, Fbxl12,
Timcc, H2ac22, Rybp, Tnfsf13, Slc25a42, Dhrs13, Trdmt1, Atp6v1f, Scnn1g, Rnasek, Nupr1, Cish, Heg1, Mon1a, Mtbp, Ifi204, Zfp605, Ttc8, Ccdc85b, Kpna3, Dock7, Slc45a4, Samd15, Ms4a6c, Slc38a12,
Ifitm6, Ppp2r3c, Wdfy4, Stk11, Mrpl32, Pfkm, Dnajc11, Hexim2, Pou2af1, Triobp, Rtn3, Ppp2ca, Srpk2, Clec4a4, Exoc6b, Arf2, Fbxo2, Asb6, Cct3, Edil3, Edem2, Slc19a2, Ufd1, Dcp1a, Tanc2,
Trim47, Bivm, Sema4d, Pum2, Gzf1, Tbc1d15, Zbtb1, Phospho1, Gpn3, 4921504E06Rik, Bet1l, Spmip7, Hspa2, Vps13c, Lix1l, Tmed2, Ccng2, Cd53, Txndc9, Agk, Inpp4b, Atp1a3, Nat9, Tmem156, Siah1b,
Guk1, Coa5, Ap5z1, H2-Eb2, Npm3, Plekha3, Nipa2, Incenp, Chd1, Nelfa, Ap2a2, A630001G21Rik, Abhd8, Atg4c, Pwp1, Smim24, Pif1, Abhd13, Map2k7, AF067061, Amz2, Ube2q2, Usp16, Adh5, 1700056E22Rik,
Iah1, Nck2, Bcl2a1a, Bcl7b, Wdr43, Cnih4, Sar1b, Alg1, Pter, Ccdc191, Fbxl9, Kif16b, Akr1b1, Accs, Stim2, Bbs12, Arl3, Cdk2, Tmem248, Liph, Utp14a, Gtf2h5, Hepacam2, Cyhr1, Mtnd2,
Tnfaip8, Pold3, H2bc22, Igf2bp3, Tomm6, Ccdc86, Fbxl13, Lnpk, Ncln, Acsf3, Manba, Rxylt1, Dclre1c, Srl, Snx5, Tlr2, Hibadh, Zfp511, Capza1, Shmt2, Malt1, Mrpl51, Il12b, Snai1, Slc25a19,
Mrps18b, Smarcb1, Selplg, Fam185a, Pigo, Ssr4, Gab3, Tbc1d31, Tdrd3, Dgkz, Plekho2, Slc29a2, Kif22, Cnot3, Wdr24, Alg11, Utp14b, Ube2g2, Hmx2, Ppp1ca, Spag4, Gpr35, Lpgat1, Casp1, Akt3,
Snrnp48, Zscan22, Mmd, Kmo, Ost4, Mbnl2, Drc3, Med12, Osbpl11, Dapk1, Cenpc1, Nme4, Ano6, Cdca7l, Rbm12b2, Hps6, Gsr, Gpr108, Abhd15, Maf, Rasgrf2, Efhc1, Zfp719, Marchf5, Golph3l,
Ccndbp1, Ppm1k, Il1r2, Mtx2, Tspo2, Rhbdd1, Bag4, Hycc1, Hif1an, Dnaja2, Zfp771, Tnpo2, Nr4a2, Otud3, Gm9949, Suv39h1, Gtpbp4, Arid3b, Jpt2, Rap1b, Brox, Zbtb44, Unc119b, Fahd2a, Ccdc163,
Dnajc17, Cnot4, Pskh1, Ccser2, Chst12, Becn1, Ubxn1, Stab1, Cdkal1, Cacybp, Phlda2, Foxred1, Ttf2, Bola3, Rbl2, Zfp639, Rnf113a2, Rpl5, Actr6, Fggy, Ppil3, Trmo, Traip, Sik1, Dhrs7b,
Tmcc3, Hmga1, Zfp276, Ca2, Pex26, Shpk, Ssbp4, Sugt1, Naif1, Nthl1, Cdc23, Golga1, Zbtb4, Tusc2, Plekhm1, Map3k4, Itpkb, Prkcd, Rpusd2, Ifit1, Fgf15, Clasrp, Rpl7l1, Creb3l2, Camk2b,
Nfkbib, Ctnnbip1, Gm43302, Klhl23, Rgp1, Tamalin, Rfxank, Gas2l3, Fbxw11, Gemin5, Casp8ap2, Glipr1, Dnajc24, Elp2, Akirin2, Polr3f, Camk1, Pfkp, Ralgds, Lancl1, Ccnc, Mroh1, H2-Q6, Ndufs5, Otud6b,
Frat2, Vps41, Zfyve26, Inpp5d, Lta4h, Skic2, Ptges, Sh3glb1, Edf1, Zfand1, Osgin1, Tbc1d2b, Rwdd2a, Rab2a, Aph1c, Nup188, Dock1, Srpra, Bcl2l11, Zfp948, Sell, Csnk1a1, Niban3, F10, Rlf,
Cd63, Cd82, Rnf121, Trap1, Dcp2, Pdcd6, Klf14, Mis12, Dnajb5, Commd7, Gng12, Cpq, Slc36a4, Rad9b, Ino80, Mad2l1bp, Rpl37, Thap1, Mcur1, Rab38, Lipe, Depdc5, Rps6kb2, Aldh7a1, Pigf,
4933424G06Rik, Tinf2, Zswim1, Snx9, Zfp825, Dapk3, Tbl2, Slc25a45, H1f5, Gtpbp3, Gm20517, Coprs, Dnlz, Dis3l2, Cnot1, Ldaf1, Cuta, Pgap1, Mrps31, Ptgr2, Gm20431, Psmb6, Uspl1, Aldh3a2, Sdr39u1,
Pdlim5, Zfp994, Nrarp, Rps6ka5, Tcf4, Zfp438, Arid1a, Pigt, Grap, Map4, Cd46, Mt2, Atxn2l, Slc9a6, Scfd2, Calcrl, Gm28539, R3hcc1l, Ywhah, Faah, Ccdc186, Kif14, Commd2, Tmem183a, Spry2,
Epn1, Brms1l, Tmx1, Pot1a, Mepce, Usp20, Ssr3, H2-DMb2, Brd3, Tank, Socs5, Ctbp1, Efcab11, Dalrd3, Gm9922, Ctr9, Kdm4d, Havcr2, Rbm41, Katnal2, Spc25, Vcl, Agpat4, Nrbp1, Mnd1,
Prxl2c, Eci2, Bloc1s5, Zfyve27, Med31, Phlpp2, Cryz, Itga6, Wasl, Xrcc1, Tnfrsf18, Myo9a, Acox3, Zfp280b, Slc35g1, Sufu, Ap1b1, Idnk, Map10, Pdlim2, Ccl27a, Alkbh4, Nono, Gpr141, Alkbh8,
Sf3b3, Mat2a, Tmed8, Ncapg, Rpl13, AU041133, Shmt1, Zfp292, Ereg, Slc1a5, Mrpl19, Pcbp2, Ccdc15, R3hcc1, Gm10642, Cyb561, Mvk, Stt3b, Gng7, Zfp260, Atm, Lamc1, Fnbp1, Efhd2, Ubtd1,
Lacc1, Pacrg, Gapvd1, Bcap31, Paf1, Tnfaip8l2, Tbc1d9b, Zfp429, Cinp, Txndc15, Nr4a1, Sat1, Mtres1, Zdhhc7, Niban2, Las1l, Cdk4, Thnsl1, Serinc5, Crip1, Iqch, Anks3, Ap3m2, Mfsd12, Lrrc51,
Slc1a4, Eif2s2, Mcf2l, Prr13, Orai2, Mettl1, Gys1, Brca2, Cenpi, Lrp5, Man2c1, Aldh9a1, Caprin2, Kif9, Sptbn1, Sirpa, Hdhd5, Faap20, Dnpep, Cep250, Atxn7l1, Mylip, Gns, Ttc27, Tmem218,
Fabp4, Sart1, Slc35e3, Mff, Tbc1d9, Lasp1, Taf15, Cd2ap, Nudt4, Ecsit, Rps14, Myl6b, Txnl4a, Fam53a, Spred1, Ube2e3, Eno4, Mtnd5, Abcc1, P2ry13, Ell, H2-T10, Sipa1l3, H2bc9, Farp1,
Smarcal1, Slc25a11, Coro2b, Prr12, Sarnp, Atg4a, Pxylp1, Uqcr11, Irak3, Atxn3, Dnajb2, Clptm1l, Cit, Ahdc1, Exoc5, Parp4, Yipf6, Sec13, Aars1, Klf7, Khsrp, Timm22, Nuak1, Galnt11, Ube2k,
Hsp90aa1, Mink1, Sos1, Smarcc1, Thoc1, Ugp2, Slc35a1, Mpz, Nfia, Rps15, Thada, Smad4, Akap8l, Spsb2, Rpl28, Bsn, Mta2, Swt1, Rpgrip1, Magi2, Per3, Edc3, Zfp160, Ncapg2, Trmt1,
Ormdl2, Ttc39c, Csf1, Ndufb8, Tuba1c, Aco1, Timmdc1, Rbmx, Cybb, Mmut, Nudc, Ttll1, Rab11fip3, 2310033P09Rik, Chrac1, Alg14, Plk3, Nprl3, Zdhhc4, Gpank1, Ppp2r2d, E2f6, Nek11, Scand1, Atg2a,
Zfp275, Akip1, Epo, Med26, BC025920, Nuf2, Gm20661, Klhl10, Nktr, Ppdpf, C2, Cad, Lamtor1, Eef1a1, Pfdn5, Irgm2, Washc3, Mapda, Gmpr2, Evi2a, Snrpg, Znhit3, Prxl2b, Vav2, Tyw5,
Depdc7, Hmgn2, Rgs9, Katnbl1, Myo1b, Gtf2b, B3gat3, Ssbp3, Wars2, Eaf1, Spata13, Slc12a9, Heatr6, Rap2c, Dxo, Gpcpd1, Stxbp5, Nsl1, Catsperg1, Shprh, Lhfpl2, Tfrc, Vars1, Ccs, Esrra,
Clns1a, Ppm1l, P2rx4, Nr2c2ap, Ldha, Anxa11, Pex13, Nudt13, Ero1b, Slc10a3, Pin1, Stpg2, Gpr137, Gsn, Fbxo25, Polr2f, Fam219a, Tmc6, Sh3yl1, Rnf20, Zfp87, Zbed4, Tlk2, Oaz2, Oit3,
Mtif2, Tmem35b, Pde4a, Mknk2, Thoc7, Prdm15, Zfp81, Sack1g, Ccnd2, H1f1, Dpf1, Elob, Fbxo46, Ski, P4ha2, Wbp1l, Ubr3, Secisbp2, Fkbp4, Acadl, Cdin1, Adgre5, Ss18l2, Ralgps2, Tbc1d8b,
Mrtfb, Lman2, Adgre1, Bcl9, Mcoln2, Dipk1a, Tmem86a, Zfyve16, Chadl, Drosha, Tm9sf4, Gatd3a, Cul3, Slc9a8, Ccdc62, Smim3, Gstm5, Fdft1, Gmps, Ccdc97, Mapk8ip3, Ak5, Selenom, Tctn1, Dazap2,
Bcor, Shisa5, St3gal4, Psmb1, Psd4, Cox6b1, Nbas, Cd47, Fubp1, Cflar, Trim27, 4930553M12Rik, Wdr59, Ints7, Pals2, Zyx, Etv3, Fam168a, Akr1c13, Slc66a2, Virma, Vps9d1, Ano10, Mitd1, Thop1,
Fosl1, Dusp28, Ralb, Cd93, Glo1, Dnajc12, Zfp710, Cyren, Rcbtb1, Rin2, Fgd4, Iqsec1, Slc25a40, Zfp791, Ehf, Foxn2, Por, Slc35d2, Xrcc3, Natd1, Chchd1, Npc1, Naxd, Abcb1b, Zdhhc6,
Cdc42se2, Spcs1, Dnajc27, Ccdc9, Jpt1, Alpk1, Fam228b, Stx18, Pmm2, Snx30, Hp1bp3, Wdr45b, Slc38a2, Arid4a, Qtrt2, Tmem39a, Kif7, Mrpl39, Serpinb9, Pdcd5, Rmnd5b, Rasgrp3, Nudt16, Slc35b4, Gpn1,
Pik3ca, Bms1, Suco, Acacb, Dennd1a, Acd, Nsfl1c, Mad2l2, Nsun2, Eif4e2, Dop1b, Rif1, Txndc11, Rmi1, Trmt2b, Zfp697, Slc45a3, Sh3bp5l, Bin3, Gm21985, Ccnk, S100a10, Nrtn, Hectd3, Etv6,
Lsm14a, Men1, Fbxo32, Acox1, Rbm34, Cdk5rap3, Prdx2, Ctsz, Usp14, Snw1, Ebna1bp2, Acadsb, Eogt, Mapk1ip1l, Ap2a1, Ppih, Ifngr1, Klhl6, Ckap2, Rbbp9, Atf1, Ntaq1, Hrob, Ids, Iqcg,
Lipn, Brpf3, Tipin, Xpnpep3, Limd1, Zfp446, Ipo5, Irf2bpl, Recql4, C1rl, Slx4ip, Mtrf1, Cers2, Coxfa4, Klhdc10, Tmem164, Cebpd, Wdr3, Lclat1, Icam5, Atp5mc3, Slc41a3, Acadvl, Mcee, Wnk1,
Agap3, Sppl3, Mpc2, Pole3, Btbd10, Cers4, Arhgap31, Kpna6, Zfp518a, Kif24, Fv1, Sapcd1, Flot1, Rabep2, Ankle1, Orc4, Dera, St3gal5, Dpm3, Dctn5, Ncstn, Pik3c2b, Cradd, Orc2, Ash1l
